MYB73 binding targets (part 1 of 2)
Arabidopsis thaliana, Plant Cistrome DAP-seq (O'Malley et al. 2016)

Family: MYB
Product: myb domain protein 73
GEO sample: GSM1925470
Assay: DAP-seq on native, methylated leaf genomic DNA
Peaks: 9380
Target rule: peak summit from 1,000 bp upstream to 200 bp downstream of the gene start

Genes with a peak near their start (3427):
EDL2, AT4G10270, BEH3, MEF8S, AT1G30550, AT1G76070, NFU4, EIF4E, G18F, AT3G02650, AT1G53645, AT5G50910, AT3G23350, AT3G18215, AT5G26610, AT5G40790, AT4G23950, AT4G34560, AT5G25240, AT3G57890, AT3G28620, AT4G22440, AT3G21000, DAF1, VFB1,
AT1G50590, SLK1, VAB1, AT4G35810, AT3G60320, AT4G05230, AT4G06598, AT5G18755, AT1G65070, MEE27, AT3G45500, AT5G64670, GUT2, AT2G18876, AT1G32920, AT1G70000, AT2G11522, AT2G23450, AT1G77960, AT5G28320, AT1G16320, JAZ5, AT5G42765, PHYLLO, AT3G50651,
AT3G59470, AT5G08720, MIR390a, PC-MYB1, ORP1B, AT1G74929, AT4G18810, VPS46.1, DPB, AT5G51740, RLP3, PKS2, AT5G43710, TUB6, XBAT34, AT4G28740, AT3G60800, MORF4, IMK2, AT5G05310, AT1G68860, AT1G14180, AT5G01365, RING1, BEN1,
NUDT21, AT2G16380, AT5G03705, AT3G63340, PIP1B, EDA4, CALS5, ABCB28, HRD, AT5G50860, AT5G62550, NRPA2, AT5G02570, GRP18, PUM3, HSL2, AT1G78110, AT-P4H-1, AT3G24600, AT5G60760, AT4G26790, RABA4D, HAG2, AT2G41600, AT1G62780,
ORG4, AT3G43430, AT5G03100, AT4G39795, EID1, PLDBETA1, AT1G12030, AT1G58248, AT5G08300, AT4G17975, FTM1, AT5G16090, AT1G19310, AT1G69760, AT4G34090, MHK, AT1G64255, AT3G53342, AT5G15880, EHD1, AT2G04410, ECHIA, PDCB5, THY-1, EMB2816,
ZAC, AT5G14720, AGD5, GASA6, AT4G16230, AT1G61105, AT5G08180, AT5G07870, AT2G14115, RAPTOR1, AT1G68200, AT1G12310, AT3G44590, AT3G02250, AT5G36240, GLX1, AT3G62850, MIR171c, CRK25, APRR4, AT3G12170, AT1G32020, AT3G62330, AT3G56520, IAA14,
QUA3, RTFL8, AT1G65210, AT1G55090, AT1G04880, AT5G08250, AT3G22920, MAPKKK14, ATN, AT5G37280, DAR4, HB28, OHP2, AT2G43850, AT5G37010, HVA22J, AT3G57710, AT1G65080, UKL2, AT1G61960, TRS120, AT5G39910, AHG2, AT1G75090, AT1G13670,
AT2G41640, IAA8, AT3G51440, WLIM2a, IP5PI, AT3G45810, AT3G53980, AT2G42020, AT2G30020, AT4G11100, SEC14, AT3G61540, PEX11D, AT3G18360, AT2G43260, AT5G22550, AT3G01430, AT5G54560, AT5G45410, AT4G14240, Cand6, HCF107, ORA47, MIR833a, AT4G39520,
CAM2, AT1G53050, MAPKKK20, CCB4, TPC1, AT2G43310, AT1G48460, AT1G74370, AT2G47640, SPL, AT5G40275, AT2G24681, PMP22, AT5G32613, AT5G56370, AT2G03610, AT1G30580, GolS4, AT3G49640, AT1G73050, UMAMIT45, AT1G10610, AT5G27020, CPK2, AT4G13885,
NDF5, AT4G23120, GONST1, CPK31, AT1G13780, AT5G52760, TRX-M4, AT1G67670, AT3G44170, AT5G45790, AT1G68410, AT5G41850, AT1G77770, AT5G41170, CLS, AT2G04810, ATKRS-1, AT4G04630, AT5G55860, AT2G20562, DDB1A, AT5G40510, AT1G53163, NRPB9A, AT2G32885,
AT1G20040, AT1G16100, AT3G12650, HBP5, MLO4, AT3G26950, AT5G53420, AT1G76630, ARF11, AT1G51380, AT2G16005, AT2G29820, NF-YB2, AT4G11000, AT1G27120, AT5G49600, AT5G04090, LpxK, AT2G30090, AT5G01210, AT5G45275, AT1G76550, APL3, AT4G16470, AT1G21320,
AT1G51210, ABCI8, AT1G10100, GSTU1, AFR, UMAMIT47, AT3G13228, CAM3, RGP5, HB53, AT5G13100, SK3, AT3G03930, NOXY2, AT2G26370, ATS1, AT5G45360, AT1G02550, FKBP13, PUX4, AT4G06744, ATSTE14B, AT1G34315, EP1, AT3G60560,
AT3G50123, AT3G03305, AT1G66110, AT4G12917, CYP72A8, CPZ, HB17, AT5G56400, PDV1, NAS2, AT3G55180, AT1G33790, AT5G53710, AT3G44190, AT-HSFA7B, AT3G49725, TRM17, SDG38, AT1G05660, AT2G32487, ASP5, LrgB, AT2G34590, AT5G45650, ENODL10,
PR-1-LIKE, SPIK, AT3G50120, AT5G66607, ckl12, AT2G30930, ACLA-2, AT1G06620, COAD, AT5G19940, AT4G38670, AT5G22490, AT5G63280, AT4G13245, AT3G49820, AT1G10150, AT4G17610, AT4G28652, AT4G30540, FRS4, AT3G46220, AT2G42270, AT1G76065, ABCG30, TET8,
AT5G51830, AT5G61835, AT1G08165, HB30, AT1G52910, AT3G22000, MLO15, AT5G37460, AT4G23760, SDH5, PSRP6, AGL89, AT5G17847, ARA12, AT4G27020, GRP14, AT5G40190, WRKY36, MSL10, AT2G22805, AT5G36000, AT2G34186, RLK, AT1G78520, AT1G22885,
AT5G65480, INT4, AT4G28060, AT3G53380, AT5G64540, AT1G01453, AT3G24850, AT5G37590, AT3G02220, IP5PII, AT3G15480, ADK1, AT5G19110, DGK4, AT4G04200, CRK27, AT2G43890, GRIK1, LNO1, AT1G64050, AT1G57620, AT3G27340, AT3G16680, AT5G25230, MOD1,
BHLH32, AT1G61795, PEP7, AT5G60320, AT5G58740, MGT1, AT2G04046, AT5G59610, CPK5, AT5G13810, AT5G01940, AT5G59330, BGAL16, APRL5, RECQSIM, HSP23.6-MITO, AT3G24230, EDS5, CLE26, AT1G19690, AL6, PIP1;4, PTAC16, AT4G36580, AT5G40690,
AT1G12320, PDE337, ABCI13, CESA2, PHT4;1, TADA, PROT2, AT5G54660, OFP12, AT3G59923, AT3G52070, SKOR, AT4G35610, AT5G07650, AT3G26050, AT3G57970, CRK29, AT4G27790, SBH2, HOS3-1, AT2G38740, AT2G44250, AT3G27330, AT2G03250, AT1G16210,
TOP1ALPHA, AT1G11060, MIR774a, AT2G36560, AT4G13790, AT5G51570, UND, AT2G18600, IRX15-L, CRK12, CYP83A1, AT4G22265, AT4G18940, PRPL35, AT5G44490, AT4G38940, AT4G19930, NCRK, AT2G37650, AT5G01215, AT1G55290, ABCG18, AT2G28755, NOA1, PATL1,
AT2G45412, AT5G57910, XBAT31, AT3G18760, AT5G46200, AT3G01830, AT1G03240, GSTU3, VIP3, AHG11, AT5G42690, AT3G51660, PPC4, AT5G01075, AT3G57780, AKN2, AT1G12390, AT5G26600, AT2G45600, AT5G42320, ABCG15, PPH, AT5G64780, ABCG6, MRD1,
AT5G46940, RMA1, AT5G15070, AT5G47400, AT4G11870, AT1G05450, AT2G25185, AT3G51510, AT4G26580, AT3G42148, AT5G19930, SKIP1, MAP70-2, AT1G28500, AT2G40116, AT3G20930, MYB1, AT3G47840, OLEO4, FRO4, AT1G68080, AT5G20950, CAM6, TI1, AT3G18362,
AT3G14430, TTG2, AT4G14345, AT4G20820, RHA3B, AT5G65533, AT4G01810, OTP43, PPCK2, AT4G36515, HT1, AT5G65535, AT3G01960, AT1G30860, AT3G17230, AT1G19750, PFK4, PMP, TWD1, AT3G15930, c-NAD-MDH2, AT1G62333, CLE9, ATSMC2, OFP15,
SOS1, AT1G36942, AT3G07580, AT5G11600, GALT1, BOP2, EMB3135, AT3G21530, AT5G09960, AT2G39620, AT3G20920, MIR846, AT5G61610, POLA2, AT2G23755, AT3G51370, AT4G35680, AT1G19170, AT1G19650, RL3, AT4G23680, MLP43, AT5G54130, RTFL7, HOG1,
AT2G47830, HSFA3, AT1G68110, ROP1, pde194, LEA3, AT3G18190, AT5G67220, AT3G06590, AT1G29090, AT2G36290, PDF2, AT2G37478, AT1G33811, ERF71, AT5G67455, AT2G35345, SMC6A, AT4G04480, IDD2, SSL1, AT2G39650, AT5G24740, AT2G26050, AT1G70220,
WRKY41, AT5G40645, AT5G48140, AT1G68490, GR1, YSL4, AT1G59790, AT1G35340, NET2B, TET9, CK1, AT4G29590, AT3G25880, AT4G28020, AT2G36500, AT3G45680, AT3G29033, AT4G19250, AT3G22260, AT5G52970, AT4G14020, MEE21, GTR2, AT4G29440, AT5G17850,
AT5G66550, AT5G66250, AT5G05300, AT1G63100, AT5G06970, AT5G28040, AT2G16960, AT1G21670, GLYR1, AT1G68950, AT5G04170, CYP96A9, AT5G40460, AT5G26630, AT5G03030, APY2, AT3G56750, AT3G27110, AT4G05040, XLG3, AT5G37690, AT5G52815, AT1G06148, AtSec20, AT1G44740,
PP2-B11, AAP7, ADF4, AT3G20850, AT5G67610, AT1G78250, SKP1, AT1G26500, MYB46, HB22, AT2G24683, AT5G18940, EIF4G, GPAT7, AT2G02730, AT5G66790, AT3G49142, AT2G33370, RR19, AT5G34829, CYP78A9, TH7, MUB6, RL6, AT4G00580,
AT2G35208, AT4G30370, NHD2, AT4G05590, NAC077, MAF1, AT1G11620, EMB3131, AT1G05205, AT1G14010, CYP38, AT1G04330, AT5G05965, NAC2, AT3G29152, MYB49, UGT73B1, ROC4, AT5G11980, AT4G22940, AT3G11600, LYK5, ROT4, AT5G42470, APG5,
AT5G07020, AT5G62110, AT2G13665, RHC1A, GPAT5, MYB3R-5, AT3G46450, AT1G54215, AT5G27340, AT1G59675, AT5G53880, TRP1, MAP18, AT3G23300, TYRDC, EMB2369, MKK9, TTN5, CNGC7, AT5G54530, GAUT11, MCA1, AT2G44930, AT1G28860, AT5G04320,
AT5G16360, GTA2, AT5G01590, AT3G11960, AT1G17450, NUDX1, AT4G15061, AT4G25635, AT3G19630, AT1G07190, CAM5, IQD3, ATCS, P1R1, AT1G15860, AT2G33250, AT2G43137, DEG9, ACP2, AT4G28330, SSR16, AT2G20250, AT2G05910, AT2G22610, AT5G42591,
AT5G63150, SVB, AT1G05220, GTE2, AT1G73750, AT1G49475, AT3G58110, AT2G28620, AT1G62914, LAC3, HPT1, PRORP2, LigB, bHLH11, AT2G38480, AT5G61540, AT2G17740, AT5G55855, IQD13, MIR823, AT4G19740, NAC063, AT5G65609, AT2G18850, UBP19,
TY1, HAI2, AT3G01230, SNRK2.5, AT5G63820, CINV1, AT5G10650, EMB2024, AT3G02890, UMAMIT21, AT5G13890, AT4G13130, AT5G44900, AT4G29260, AT5G41110, AT3G53360, GASA4, ASF1B, AT5G39850, LTPG1, AT5G59395, PRP4, RA-5, AT1G67430, RAB18,
CLE5, AT3G13230, AT4G22290, AT5G46874, AT3G51500, AT5G47090, TTL, AT4G26670, AT5G24610, AT2G38500, AT5G17262, ECT5, AT5G46900, MIR403, AT3G23450, GRF4, AT1G80400, AT4G11310, AT1G61080, AT4G17350, AT3G19440, AT3G48550, AT5G01130, CSLB04, BOB1,
AT5G17650, AT1G52620, AT3G58960, AT3G11100, AT3G01710, SNAP30, SHB, AT1G04680, ADS1, AT1G63070, AT5G41730, AT5G16810, TBL2, GRX4, AT1G72270, AT2G14290, AT3G02860, AT1G55770, CBP60G, AT2G03430, AT2G33890, AT1G05780, TOC64-III, PTAC14, GGP3,
AT4G10150, AT1G22890, GRP20, AT1G06550, AT3G17845, TET16, PROPEP3, AT5G45920, KCO3, AT1G49990, UBC35, TPR2, DOT3, AT3G22030, ERF12, MIR171b, AT4G29780, AT2G22160, AT1G66290, TMKL1, AT4G00350, AGD6, AT1G11800, AT1G75550, AT1G69485,
ORP1A, APD1, EMB1006, AT5G03120, AT1G16635, TUB8, YLMG1-2, AT5G25080, AT1G62120, AT1G03935, AT5G08060, AT2G01330, AT1G73325, AT2G28625, AT1G72820, PRXCB, AT2G30670, AT4G19980, AT4G37230, OEP80, AT2G42920, GEK1, TUB3, AT2G37530, AT5G26620,
AT1G09870, AT1G68780, PAG1, AT5G07980, AT2G33140, AT4G17100, AT4G13220, AT5G56120, AT1G19397, OSH1, AT3G23650, RALFL29, ATCSA-1, NF-YC11, AT1G31772, AGD8, AT5G11970, AT5G01380, AT4G20040, TRM34, PGM, AT1G66940, TAP38, PIPK10, AT1G53550,
AT1G11170, AT3G60580, NAC045, AT5G59600, AT4G09810, AT1G05770, HMG1, AT2G17990, ACX6, AT1G15120, DUF9, CHLI2, KT2/3, AT5G27010, 5PTASE11, CML38, AT2G46600, AT4G10507, AT2G47115, CYP705A8, AT1G21510, OASA1, CPSF30, AT4G14290, AT5G12120,
SERPIN1, AT4G14815, IMPA-1, AT1G17545, MYB77, IAA19, AT1G21740, AT4G05030, AT4G29690, PAP8, AT3G50390, VLN4, THI2.1, AT3G24840, AT3G48208, AT3G10185, CRK32, AT2G29340, AT1G53935, AT4G15830, PAL1, AT3G27540, AT5G35695, KIS, AT5G54880,
SDG35, AT1G22610, AT1G73770, SNOR105, AT1G57613, AT2G01250, AT5G10150, SUB, COX6B, AT3G55646, AT5G34780, AT3G45242, GLU1, AT4G32750, AT4G20320, RLP44, GXM3, SCRL20, AT1G63310, ERD2B, NF-YB3, APR3, AT5G65540, AT5G39600, AT2G03000,
AT4G11940, KMS1, AT4G19370, AT5G38700, AT1G77250, AT1G13460, CYCA2;3, AT4G02030, AT3G08980, AT3G06962, BGLU17, ENODL18, AT3G43520, CAT2, AT1G68070, GolS2, CHX19, AT3G12860, LCR55, AT4G20350, AT3G58370, AT3G21910, AT1G14950, AT3G46658, AT3G46850,
AT3G10350, MYB115, AT5G11850, AT4G36970, BGAL11, AT3G28216, OPT1, AT1G60010, AT1G04425, CIP4, AT2G24240, CYP705A21, PANC, ELC, JAZ6, ERF104, AT1G11340, AT2G40480, AT3G02125, AT1G75670, AT2G40110, AT2G41670, AT4G16765, WNK2, AT1G03502,
AT3G27410, AT2G13430, AOC1, AT3G23360, AT3G47000, AT5G23170, UMAMIT4, CNGC4, AT2G43720, AT4G27595, EIN4, AT1G20823, CDA1, AT5G43175, AT5G41920, AT5G12910, AT5G53740, AT5G11820, GRF7, SUMO1, CRLK1, PPK1, AT3G49770, AT5G52720, AT5G43440,
AT1G04230, AT3G61260, ALN, AT5G26290, AT5G03920, AT3G18310, SNL6, AT1G66810, CNX3, AT3G07440, RR3, AT5G52495, AT1G77660, AT5G15420, AT2G02050, AT2G26790, AT5G01120, AT4G32924, AIP2, QRT3, AT3G19940, ERF11, AT4G14096, AT2G46787, AT4G12980,
AT5G53910, AT1G02540, AT2G37600, LSMT-L, STZ, AT4G15840, AT3G09410, CSN5B, RID2, AT3G50570, AT1G04810, UVI4, HK5, MBP1, AT5G34869, AT4G32060, AT2G28540, AT1G29850, APTX, AT4G36530, BTI3, AT5G38610, XTH12, GPAT8, AT4G13710,
RAN4, AT4G30000, AT3G23460, PMM, AT5G60710, AT1G05340, AT1G77885, MLP328, DRG1, AT5G43190, AT1G31920, AT1G70950, GPX6, GSTL3, ORS1, ENODL15, AT2G35130, AT4G28690, AT1G65830, AT1G36640, AT3G18460, REV3, MIPS3, AT5G13240, AT1G15490,
AT2G43865, AT3G26922, AT4G36050, HSI2, NUC-L1, AT1G62978, AT2G19220, AT5G55980, ROS4, AT3G60961, NIMIN-2, PP2CA, ORP3B, AT1G75400, GT-1, AT3G55605, AT1G54410, CAB1, EIF3G2, AT5G16160, ZKT, AT3G52110, AT3G25030, MGT2, AR192,
AT3G12940, AT5G42655, AT5G54062, AT3G54000, HMG, AT5G11880, IRX14, TBL1, AT3G12130, AT5G01300, AT4G02840, AT4G22560, XT1, HA3, AT5G64572, AT4G01460, CDKC;1, SDG2, AT1G79540, LYM3, IRX14-L, CSLA07, LHY, AT4G28460, HIR2,
AT4G05220, AT2G44600, AT4G38932, AT2G32430, AT3G60340, MIA40, SOUL-1, AT3G52460, AT4G32760, RBL5, LPP4, AT5G66370, BIOF, ST4C, AT1G30800, AT1G15850, AT1G22550, AT3G15860, AT1G76010, ENODL16, AT5G19060, AT1G35510, AT5G58540, AT4G08460, NF-YC4,
AT5G38750, AT1G72480, BASS2, AT5G45095, SEN1, WIT2, MEF19, AT2G39865, FRU, GRF11, AT1G66820, AT5G47700, AT5G49210, AT5G38910, AT1G49560, AT5G16100, GBF3, AT3G11880, AT1G51355, CIPK18, GPX1, AT5G43530, AT1G51620, AOX1A, EMB3129,
AT2G23400, AT1G05670, AT2G08986, AT3G06778, AT5G35995, SUC9, CHX9, AT2G46915, KCS20, AT4G29560, AT4G18815, CYP96A12, AT4G18970, FDM4, CYP709B3, AT4G15270, FIO1, AT4G37880, MYB84, AT1G74060, AT1G11710, AT2G44700, AT3G45750, AT4G23205, FLA11,
AT1G66220, AT3G60770, AT3G12470, PUB22, CEL5, ROPGEF6, AT3G52800, AT5G62560, LBD15, AT5G24240, AT1G74458, AT3G57720, AT2G03110, AT3G11950, AT3G06530, AT1G49450, AT3G51140, AT3G17800, NRT2.4, AT3G22057, YSL5, AT5G54585, AT1G20816, AT4G21660, AT1G30090,
AT4G40085, BARS1, UGD2, AT3G12910, OPR3, AT2G25280, AT2G16870, AT1G15730, AT1G11100, AT1G29430, AT1G27530, AT5G02170, AT5G02520, AT3G06180, AT5G59400, AT3G50720, GR, AT4G32272, AT5G23930, AT3G07700, AGL41, AT4G31310, AT3G48450, AT1G44970, AT5G63270,
AT2G23680, AT2G02750, ATE2, AT1G13630, PCAP1, FAF2, AT1G80290, AT2G38330, CYP716A2, AT1G55260, AT4G39470, AT2G17710, AT4G05350, AT3G62350, OPT8, SR45a, AT3G57020, RGL1, AT1G78930, ELF4-L4, AT3G13420, SRD2, AT5G06550, AT4G29030, AT4G36245,
SLO2, AT3G02120, AT2G43138, AT3G50420, SAMDC, OFP18, AT3G60680, AT1G77405, AT3G18150, S1P, AT5G64010, AT1G22067, AT1G50220, PBD1, AT5G08480, AT5G22820, PDE331, LRB1, AT3G49630, PAP11, AT1G13350, AT5G15610, SDIR1, PER4, AT1G17540,
AT4G30240, AT3G05250, UBQ10, LUP5, MIOX5, AT1G19660, AT4G27570, AT5G18760, AT1G36320, SIGC, PDF2.5, AT2G45730, AT3G05100, AT2G20420, MRH1, AT5G52500, TRXF1, AT2G40095, AT2G23270, OXP1, AT1G54240, AT3G42140, FC1, AT1G03506, DAW1,
RALFL7, NGA3, G3Pp3, GSA1, AT1G54530, AT5G58750, MYB28, AT1G29790, AT5G14450, AT3G28220, AT2G37520, AT3G62220, AT3G52030, BGLU21, AT3G29431, AT1G70640, MMD1, AT5G63170, TPX2, AT5G59740, AT4G08351, PAD1, AT1G57610, AT2G39430, AT2G45620,
ATG2, PUM14, AT1G66910, AT5G42770, HMGB1, bZIP48, ATRX, AT5G54100, AT1G11175, CYP721A1, HKL1, AT1G26620, AT1G06320, AT1G68420, UMAMIT1, MAML-4, AT3G60180, AT3G45040, AT3G52285, AT5G04060, AT3G07340, RPL9, PRR9, AT4G14300, AT1G32730,
SDH2-2, AT5G53720, AT3G09505, GLR3.4, WRKY25, AT3G07590, GL2, LHCB6, PETE1, PIPK11, AT2G05765, AT5G66520, AT4G11810, FBP7, ABCG14, AT3G45230, PEPR1, AT3G52060, AT5G62340, AT2G42900, CRK34, AT5G51900, AT2G24310, CCoAOMT1, AT1G45248,
AT5G37870, AT3G46310, AT4G21780, AT3G50840, AT3G56720, AT4G11290, AT5G40150, AT1G47450, AT2G27660, PDF1.2, AT1G78030, TBL20, AT1G06790, AT1G52870, AT5G05800, AT1G66210, AT5G03420, AT5G05598, AT3G22620, LHCB4.2, AT1G67920, NEK5, AT5G32450, MBR1, PYD4,
AT5G41140, AT1G69350, AT5G37920, GATA7, AT4G09060, AT5G25020, AT1G18990, AT2G45135, AT1G11200, CSY5, AT1G68526, AT2G02410, AT3G60150, PAP3, AT4G14100, CNGC10, FLA20, VHA-A1, CYP71B8, ARF18, AT3G16700, NRPB7, AT1G78420, AT1G23890, AT4G14190,
CRK10, TBL6, AT1G11320, RKD1, EXPB1, ckl7, AT3G53490, AT1G65200, CASP5, AT2G43110, AMY3, ORC5, AT1G07476, CYCB1;4, PP2A-2, AT1G55365, scpl29, YY1, AT2G13960, AT2G45670, AT1G01250, UMAMIT43-psi, AT3G05390, AT1G73920, AT1G72141,
AT1G05150, UBC2, CYP71A18, NTT, AT4G37900, UGP2, HTA12, AT3G09430, AT5G66820, AAC1, ERF13, AT1G63230, AT5G18770, AT5G17460, AT5G62930, AT3G45220, AT2G18310, AZG2, AT2G27200, AT4G38690, AT1G25460, AT2G25640, TFIIS, AT1G26490, AT5G62730,
VDAC1, AT1G44085, YAO, CXE18, SNOR77, AT2G42460, LPA66, CW7, AT5G42670, AUR3, PYL5, AT5G38100, RGF7, AT5G05990, AT3G47590, PAP9, AT2G41830, NF-YC8, AT4G08530, AT1G24560, AT5G26690, AT2G35290, AT3G61827, NAK, AT2G25430,
AT5G64230, WOX12, DEG3, AT3G60810, ICK1, AtIPCS3, DEL3, AT5G22670, AT3G28310, AT3G12430, AT1G29220, AT2G30230, CBL1, AT2G04800, AT2G24480, ACR10, AT3G27325, AT5G57970, KCS15, AT1G48040, SUS5, AT1G15740, AT1G62050, AT3G02190, AT3G63320,
WRKY56, AT5G45760, AT1G78450, AT1G02590, AT1G72250, ABCG4, AT3G27570, CBL3, AT5G14650, LTP6, AT3G02280, ABCC1, AT5G14130, AT4G09880, AT5G37485, AT3G04440, AT5G61280, AT2G42390, ERD7, AT2G04570, scpl36, AT3G21805, AT1G79100, AT5G54780, TOM7-2,
AT1G76910, AT1G78010, LRS1, AT5G23903, AT5G46310, AT5G64401, AT4G14090, NUDX15, AT3G62400, VGDH2, AT2G33006, AT3G61320, AT3G12900, AT3G05230, AT5G51910, AT1G16650, HTA7, OMT1, AT1G76980, AT5G64130, TOPP7, AT2G40450, AT5G27290, AT4G21895, AT4G20830,
AT1G77280, AT3G05165, AT2G18860, AT1G65220, AT4G28000, AT4G33870, GH9B7, DREB2C, AT1G12665, AT1G22980, CDEF1, scpl50, AT2G38890, PROPEP6, AT2G41550, AT4G01575, ROD1, AT5G48360, AT4G31830, AT4G10010, AT5G11650, TED4, MIOX2, AT4G27700, AT3G05610,
PERK5, RS2Z33, AT1G73090, AT1G25375, APA1, SWEET1, AT2G15630, AT4G01910, CKL2, AT4G31570, AT5G53020, AT4G23390, FIP2, AT5G19120, BAT5, AT1G05210, AT3G07320, AT1G77420, PI-4KBETA1, AT5G10160, AT1G18745, cwINV4, CYP71B24, GPAT1, AT5G39220
